Organism: Mus musculus
Source: Gene Ontology annotations
Aspect: biological process
Evidence codes: IBA biological aspect of ancestor; IEA electronic annotation; IMP mutant phenotype; ISO sequence orthology; ISS sequence or structural similarity; TAS traceable author statement

Genes annotated directly (9):
- Htr2c (5-hydroxytryptamine (serotonin) receptor 2C): acts upstream of or within, ISO | involved in, IMP PMID:21835345; IBA; ISO; IEA
- Gna11 (guanine nucleotide binding protein, alpha 11): acts upstream of or within, ISO
- Htr2a (5-hydroxytryptamine (serotonin) receptor 2A): acts upstream of or within, ISO | involved in, IBA; ISO; IEA
- Hrh1 (histamine receptor H1): acts upstream of or within, ISO
- Htr1b (5-hydroxytryptamine (serotonin) receptor 1B): involved in, IMP PMID:17325130
- Oxgr1 (oxoglutarate (alpha-ketoglutarate) receptor 1): acts upstream of or within, ISO
- Gnaq (guanine nucleotide binding protein, alpha q polypeptide): acts upstream of or within, ISO | involved in, ISO
- Plcb3 (phospholipase C, beta 3): involved in, IEA; ISO
- Htr2b (5-hydroxytryptamine (serotonin) receptor 2B): acts upstream of or within, TAS PMID:10944220; ISO | involved in, IMP PMID:17325130; ISS; IBA; IEA; 1 more

GO term: phospholipase C-activating serotonin receptor signaling pathway
A phospholipase C-activating receptor G protein-coupled receptor signaling pathway initiated by serotonin binding to its receptor on the surface of a target cell, and ending with the regulation of a downstream cellular process, e.g. transcription.
Identifier: GO:0007208
Parent terms: is a phospholipase C-activating G protein-coupled receptor signaling pathway; is a G protein-coupled serotonin receptor signaling pathway
